Organism: Mus musculus
Source: Mouse Genome Informatics, Mammalian Phenotype annotations of single-gene genotypes

Genes whose perturbation gives this phenotype (31):
- Abcd1 (ATP-binding cassette, sub-family D member 1): Abcd1<tm1Kds>/Abcd1<tm1Kds> PMID:11875044; Abcd1<tm1Kds>/Y PMID:15489218
- Cacnb4 (calcium channel, voltage-dependent, beta 4 subunit): Cacnb4<lh>/Cacnb4<lh> PMID:7261997
- Ccr10 (C-C motif chemokine receptor 10): Ccr10/Cntnap1<tm1Bhat>/Ccr10/Cntnap1<tm1Bhat> PMID:37862170
- Cd86 (CD86 antigen): Cd86<tm1Shr>/Cd86<tm1Shr> PMID:11535635
- Clcn2 (chloride channel, voltage-sensitive 2): Clcn2<tm1Tjj>/Clcn2<tm1Tjj> PMID:17567819
- Cntnap1 (contactin associated protein-like 1): Ccr10/Cntnap1<tm1Bhat>/Ccr10/Cntnap1<tm1Bhat> PMID:37862170; Cntnap1<shm>/Cntnap1<shm> PMID:19816196; Cntnap1<em1Bhat>/Ccr10/Cntnap1<tm1Bhat> PMID:37862170; 1 more
- Cox6a1 (cytochrome c oxidase subunit 6A1): Cox6a1<tm1(KOMP)Wtsi>/Cox6a1<tm1(KOMP)Wtsi> PMID:25152455
- Etv1 (ets variant 1): Etv1<tm1Tmj>/Etv1<tm1Tmj> PMID:10850491
- Fig4 (FIG4 phosphoinositide 5-phosphatase): Fig4<plt1>/Fig4<plt1> PMID:17572665
- Gars1 (glycyl-tRNA synthetase 1): Gars1<Nmf249>/Gars1<+> PMID:16982418
- Gjb1 (gap junction protein, beta 1): Gjb1<tm1Kwi>/Gjb1<tm1Kwi> PMID:9169515; Gjb1<tm1Kwi>/Y PMID:9169515
- Lepr (leptin receptor): Lepr<db>/Lepr<db> PMID:6991317
- Map1b (microtubule-associated protein 1B): Map1b<tm1Prop>/Map1b<tm1Prop> PMID:11121433
- mneu (motor neuron disease): mneu/mneu PMID:6652503
- Mpz (myelin protein zero): Mpz<tm1Msch>/Mpz<tm1Msch> PMID:7581451; Mpz<tm1Msch>/Mpz<+> PMID:7581451; Mpz<tm1Msch>/Mpz<+> PMID:10632602
- Mtmr2 (myotubularin related protein 2): Mtmr2<tm1.1Abol>/Mtmr2<tm1.1Abol> PMID:15557122
- Nalcn (sodium leak channel, non-selective): Nalcn<tm1.1Dren>/Nalcn<tm1.1Dren> PMID:17448995
- nd (nodding): nd/nd PMID:2280222
- Nkx6-2 (NK6 homeobox 2): Nkx6-2<tm1Gow>/Nkx6-2<tm1Gow> PMID:15601927
- Nrg1 (neuregulin 1): Nrg1<tm1Cbm>/Nrg1<+> PMID:15044753
- Parl (presenilin associated, rhomboid-like): Parl<tm1.1Bdes>/Parl<tm1.1Bdes> PMID:16839884
- Plp1 (proteolipid protein (myelin) 1): Plp1<tm1Wst>/Plp1<tm1Wst> PMID:7526402; Plp1<tm2Wst>/Plp1<tm2Wst> PMID:7526402
- Prx (periaxin): Prx<tm1Brp>/Prx<tm1Brp> PMID:10839370; Prx<tm2.1Brp>/Prx<tm2.1Brp> PMID:23022068
- Sbf2 (SET binding factor 2): Sbf2<Gt(RRF511)Byg>/Sbf2<Gt(RRF511)Byg> PMID:18349142
- Scn8a (sodium channel, voltage-gated, type VIII, alpha): Scn8a<med>/Scn8a<med> PMID:6127695
- Shc1 (src homology 2 domain-containing transforming protein C1): Shc1<tm4Paw>/Shc1<tm4Paw> PMID:17626887; Shc1<tm7Paw>/Shc1<tm7Paw> PMID:17626887
- Slc12a6 (solute carrier family 12, member 6): Slc12a6<em1Dlp>/Slc12a6<em1Dlp> PMID:27485015
- Slc1a6 (solute carrier family 1 (high affinity aspartate/glutamate transporter), member 6): Slc1a6<tm1Dbe>/Slc1a6<tm1Dbe> PMID:14715943
- Slc5a3 (solute carrier family 5 (inositol transporters), member 3): Slc5a3<tm1Skc>/Slc5a3<tm1Skc> PMID:16174787
- Stmn1 (stathmin 1): Stmn1<tm1Wed>/Stmn1<tm1Wed> PMID:11839567
- Ugt8a (UDP galactosyltransferase 8A): Ugt8a<tm1Pop>/Ugt8a<tm1Pop> PMID:10601330; Ugt8a<tm1Wst>/Ugt8a<tm1Wst> PMID:8917582

Further genes annotated to more specific terms (30):
- Nrcam (neuronal cell adhesion molecule)
- Egr2 (early growth response 2)
- Erbin (Erbb2 interacting protein)
- Plec (plectin)
- Tnr (tenascin R)
- Cfap276 (cilia and flagella associated protein 276)
- Lep (leptin)
- Lrsam1 (leucine rich repeat and sterile alpha motif containing 1)
- Canx (calnexin)
- Pmp2 (peripheral myelin protein 2)
- Gdap1 (ganglioside-induced differentiation-associated-protein 1)
- Ighmbp2 (immunoglobulin mu DNA binding protein 2)
- Parp10 (poly (ADP-ribose) polymerase family, member 10)
- Pmp22 (peripheral myelin protein 22)
- Nfasc (neurofascin)
- Gnpat (glyceronephosphate O-acyltransferase)
- Lama2 (laminin, alpha 2)
- Phyh (phytanoyl-CoA hydroxylase)
- Ebf2 (early B cell factor 2)
- Gbx1 (gastrulation brain homeobox 1)
- Lpin1 (lipin 1)
- Fgd4 (FYVE, RhoGEF and PH domain containing 4)
- Sh3tc2 (SH3 domain and tetratricopeptide repeats 2)
- Ndrg1 (N-myc downstream regulated gene 1)
- Gmppa (GDP-mannose pyrophosphorylase A)
- Septin8 (septin 8)
- Morc2a (microrchidia 2A)
- Dhtkd1 (dehydrogenase E1 and transketolase domain containing 1)
- Ermn (ermin, ERM-like protein)
- Mbp (myelin basic protein)

Phenotype: abnormal nerve conduction
anomaly in the act of transmitting electricity along a single nerve
Identifier: MP:0005403
Parent terms: is a abnormal nervous system electrophysiology
Child terms with annotated genes: decreased nerve conduction velocity (38); increased nerve conduction velocity (1)
